fabp4
Homo sapiens, Harmonizome dataset GeneRIF Biological Term Annotations

fatty acid binding protein 4, adipocyte. FABP4 encodes the fatty acid binding protein found in adipocytes. Fatty acid binding proteins are a family of small, highly conserved, cytoplasmic proteins that bind long-chain fatty acids and other hydrophobic ligands. It is thought that FABPs roles include fatty acid uptake, transport, and metabolism. [provided by RefSeq, Jul 2008] (NCBI Entrez Gene Database, 2167)

Set type: biological term
Association: gene-biological term associations from literature-supported statements describing functions of genes
Measurement: association by literature curation

Genes (11):
- AHSG (alpha 2-HS glycoprotein)
- LPL (lipoprotein lipase)
- LRP1 (LDL receptor related protein 1)
- TNF (tumor necrosis factor)
- FABP4 (fatty acid binding protein 4)
- C3 (complement C3)
- RBP4 (retinol binding protein 4)
- PLIN2 (perilipin 2)
- PPARG (peroxisome proliferator activated receptor gamma)
- PTEN (phosphatase and tensin homolog)
- MIR96 (microRNA 96)
